neuronal ceroid lipofuscinosis 13
Homo sapiens, GenCC gene-disease validity submissions

Identifier: MONDO:0014147

Genes (1):
- CTSF (cathepsin F): definitive (autosomal recessive, Ambry Genetics); strong (autosomal recessive, Genomics England PanelApp); strong (autosomal recessive, Labcorp Genetics (formerly Invitae)) PMID:23297359 PMID:25274848; limited (unknown, Labcorp Genetics (formerly Invitae)) PMID:27668283; 1 more
